Organism: Saccharomyces cerevisiae S288C
Source: Saccharomyces Genome Database phenotype annotations

Genes whose perturbation gives this phenotype (1):
- TIM8 (protein transporter TIM8): null, classical genetics, CLS, the length of time a population of yeast cells remains viable in the stationary phase, is incre PMID:40001574

Phenotype: chronological lifespan: increased (tunicamycin)
Parent terms: is a chronological lifespan: increased
